Organism: Homo sapiens
Source: Enrichr library Enrichr Submissions TF-Gene Coocurrence
Set type: genes that most often occur with a transcription factor in gene lists submitted by users
Resource: http://amp.pharm.mssm.edu/Enrichr

Genes (299):
AHNAK, POLR1G, ZMYND8, VPS13C, NCOR1, GPI, CDK13, LMNA, ADNP, CTNNB1, SBNO1, SMARCA5, LARP1, PHF3, NCOR2, EFNA2, PPIG, CHD9, TRAF3, ZNF638, BPTF, DDR2, UTRN, ZFR, BDP1,
HSPA4, DEK, UBR5, USP34, VIM, APC, RIF1, ACTB, TCOF1, DDX17, ANKRD17, MAP1B, YLPM1, TRIP12, TNRC6B, ARGLU1, RBM26, EIF3A, HSP90AA1, ATRX, DST, DDX6, NUMA1, HERC1, MGA,
SFPQ, ASH1L, BHLHE40, MYCBP2, TRA2B, KIF5B, ZFC3H1, PRPF38B, SLC38A2, ATP2A2, DIDO1, CHD8, POLR1B, SMARCAD1, AFDN, HNRNPC, SPEN, CHD3, MPHOSPH8, MAP4, HNRNPA3, PNISR, KIDINS220, PRKCSH, ILF3,
DPYSL2, SF3B1, DHX9, LRRFIP1, NOLC1, SMG1, ROCK2, RSRC2, ARID1A, SMARCA2, LMO7, JMJD1C, PPP1R12A, EPRS1, AHCTF1, SMC1A, LIMA1, HNRNPA1, TCF4, PDS5B, SOS1, RANBP2, CHD4, THRAP3, CREBBP,
DDX5, NIPBL, GOLGB1, MDN1, ARID4B, CHD6, BAZ1B, UBR4, ATXN2, SON, HNRNPH1, GIGYF2, WAC, SMC4, NPM1, ARID4A, SPTBN1, CCNL1, ARID1B, ZRANB2, TRIP11, NFAT5, MTDH, PITRM1, CCAR1,
CLTC, ZNF292, BAZ2A, ROCK1, DDX21, UBAP2L, CEP170, CDK12, ACIN1, ZFHX3, PRRC2A, HMGA1, CHD1, ANK3, DYNC1H1, ARHGAP5, EGR1, MYH9, BRD4, USP8, TJP1, ADD3, TCERG1, LUC7L3, BOD1L1,
GOLGA4, SLTM, EIF4G1, AKAP9, SREK1, RRBP1, HOOK3, SRSF1, ANKRD12, ANKRD11, POLR2A, PSIP1, MYO10, SETD2, CANX, ESF1, NEMF, TPR, NFIB, SAFB, KTN1, NUFIP2, SERBP1, SLK, KMT2E,
HNRNPD, PRRC2B, CHD2, TOP1, LMNB1, SRCAP, PHIP, DDX3X, AKAP12, HNRNPA2B1, PRPF40A, NAP1L1, SRRM1, EIF4B, TAOK1, PXDN, PRP4K, CEP350, DNMT1, IRF2BP2, FN1, MKI67, LRIG1, BIRC6, MACF1,
PKN1, SMC3, SCAF11, AKAP13, HSPA8, IQGAP1, RB1, PDPK1, TOP2B, CLIP1, SMARCA4, NUCKS1, YTHDC1, WNK1, KMT2C, FRYL, ATF7IP, HSPH1, HNRNPM, ATP2B1, SETX, MATR3, HNRNPU, BCLAF1, NUCLEOLIN,
POGZ, FNBP4, ERBIN, ARID5B, CTDSP2, KPNB1, AFF4, EP300, RBM39, NF1, NCOA3, EIF5B, MYH10, GPATCH8, CELSR1, HECTD1, BAZ2B, ZC3H11A, HUWE1, PDLIM5, EIF4G3, EP400, SPAG9, GOLIM4, PCM1,
RTN4, IRS2, KMT2A, SYNE2, FLNB, SMARCC1, SRRM2, NOP58, PBRM1, U2SURP, PUM1, SVIL, TOP2A, SRSF6, TRIO, RAD50, CHD7, THOC2, RBM25, HOOK2, PLEC, NUP153, USP24, NKTR, EEA1,
USP7, DHX15, MAP4K4, PRRC2C, FUBP1, EIF4G2, DDX46, MARCKS, JUN, RSF1, DICER1, NASP, RPRD2, RBBP6, HSP90AB1, XRN2, HELZ, PNN, HNRNPK, SRSF11, TMPO, PIK3R1, NUP214, TTC3

Gene set: ZC3H13
